Compounds and their targets, Probes & Drugs
Organism: Homo sapiens
Each line gives the genes, then the name.

ABL1 (biochemical pActivity 7.94); BCR (biochemical pActivity 9.48) -> PD134603
ABL1 (biochemical pActivity 8.01); BCR (biochemical pActivity 9.38) -> PD134600
ABL1 (biochemical pActivity 8.02) -> PMID25656651-Compound-36a
ABL1 (biochemical pActivity 8.13) -> PD085302
ABL1 (biochemical pActivity 8.17) -> PD083911
ABL1 (biochemical pActivity 8.19) -> PMID25656651-Compound-40
ABL1 (biochemical pActivity 8.22); BCR (biochemical pActivity 8.22) -> PD134604
ABL1 (biochemical pActivity 8.26) -> PMID25656651-Compound-36b
ABL1 (biochemical pActivity 8.4) -> PMID25656651-Compound-36c
ABL1 (biochemical pActivity 8.43) -> PD083842
ABL1 (biochemical pActivity 8.46); BCR (biochemical pActivity 8.46) -> PD134586
ABL1 (biochemical pActivity 8.48); SRC (biochemical pActivity 9.35) -> N-Deshydroxyethyl Dasatinib
ABL1 (biochemical pActivity 8.54) -> PMID25656651-Compound-36d
ABL1 (biochemical pActivity 8.54); KCNH2 (biochemical pActivity 4.77); BCR (cellular pActivity 7.46) -> PD128780
ABL1 (biochemical pActivity 8.65); BCR (biochemical pActivity 8.65) -> PD134589
ABL1 (biochemical pActivity 8.74) -> PD082245
ABL1 (biochemical pActivity 8.79) -> PD082620
ABL1 (biochemical pActivity 8.8) -> PD083597
ABL1 (biochemical pActivity 8.85); BCR (biochemical pActivity 8.85) -> PD134590
ABL1 (biochemical pActivity 9.03); BCR (biochemical pActivity 9.03); VHL (biochemical pActivity 9.03) -> BOS-6-2-2-VHL
ABL1 (biochemical pActivity 9.14); BCR (biochemical pActivity 9.14) -> PD134595
ABL1 (biochemical pActivity 9.15); BCR (biochemical pActivity 9.15); CRBN (biochemical pActivity 9.15) -> BOS-6-2-2-6-CRBN
ABL1 (biochemical pActivity 9.15); BCR (cellular pActivity 8.59) -> PMID25656651-Compound-37b
ABL1 (biochemical pActivity 9.18); BCR (biochemical pActivity 9.18); VHL (biochemical pActivity 9.18) -> DAS-6-2-2-6-VHL
ABL1 (biochemical pActivity 9.3) -> PD083783
ABL1 (biochemical pActivity 9.36; cellular pActivity 8.36); BCR (biochemical pActivity 9.36; cellular pActivity 8.36); CRBN (biochemical pActivity 9.36; cellular pActivity 8.36) -> DAS-6-2-2-6-CRBN
ABL1 (biochemical pActivity 9.38); BCR (biochemical pActivity 9.38); VHL (biochemical pActivity 9.38) -> BOS-6-2-2-2-2-2-2-VHL
ABL1 (biochemical pActivity 9.56); BCR (biochemical pActivity 9.56); VHL (biochemical pActivity 9.56) -> DAS-6-2-2-VHL
ABL1 (biochemical pActivity 9.62); BCR (biochemical pActivity 9.62); CRBN (biochemical pActivity 9.62) -> DAS-6-2-2-2-2-2-2-CRBN
ABL1 (biochemical pActivity 9.66); BCR (biochemical pActivity 9.66); CRBN (biochemical pActivity 9.66) -> BOS-6-2-2-2-2-2-2-CRBN
ABL1 (biochemical pActivity 9.76); BCR (biochemical pActivity 9.76); CRBN (biochemical pActivity 9.76) -> BOS-6-2-2-CRBN
ABL1 (biochemical pActivity 9.8); BCR (biochemical pActivity 9.8); VHL (biochemical pActivity 9.8) -> DAS-6-2-2-2-2-2-2-VHL
ABL1 (cellular pActivity 4.0); BCR (cellular pActivity 4.0) -> SNIPER(ABL)-49
ABL1 (cellular pActivity 4.14); ALK (cellular pActivity 5.68); RET (cellular pActivity 5.8) -> PD119169
ABL1 (cellular pActivity 4.32); BCR (cellular pActivity 4.32); ABCB1 (cellular pActivity 4.64) -> PD182706
ABL1 (cellular pActivity 4.7); BCR (cellular pActivity 4.7) -> SNIPER(ABL)-13
ABL1 (cellular pActivity 4.71); BCR (cellular pActivity 4.71); ABCB1 (cellular pActivity 4.51) -> PD181125
ABL1 (cellular pActivity 4.76); BCR (cellular pActivity 4.76); ABCB1 (cellular pActivity 4.66) -> [1,1':2',1'']-terphenyl-4,3'',5''-triol
ABL1 (cellular pActivity 5.0); BCR (cellular pActivity 5.0) -> SNIPER(ABL)-58
ABL1 (cellular pActivity 5.0); BCR (cellular pActivity 5.0) -> SNIPER(ABL)-44
